# ZNF552 (zinc finger protein 552)

Organism: Homo sapiens
Source: TransmiR v3, ChIP-seq

Level 1: binding at a predicted promoter (15):
- hsa-mir-12136
- hsa-mir-1302-10
- hsa-mir-2467
- hsa-mir-26a-1
- hsa-mir-340
- hsa-mir-4440
- hsa-mir-4441
- hsa-mir-4477a
- hsa-mir-4485
- hsa-mir-4520-2
- hsa-mir-4793
- hsa-mir-626
- hsa-mir-6835
- hsa-mir-6859-2
- hsa-mir-7-3

Level 2: binding at a promoter supported by high-throughput data (7):
hsa-mir-6512, hsa-mir-2909, hsa-mir-6859-3, hsa-mir-5001, hsa-mir-3680-1, hsa-mir-6866, hsa-mir-4774
